Transcription factor: ZNF821 (zinc finger protein 821)
Species: Homo sapiens
Database: ChEA3 tissue library, prostate
Content: genes co-expressed with the factor in samples of this tissue

Co-expressed genes (300):
EXOC3L1, COG4, KBTBD4, CBX8, SMARCB1, AP1M2, ZNF625-ZNF20, NIPSNAP1, UNC45A, NDUFV1, TAF6L, COQ9, PTPN6, PRDX2, MKS1, RPL6, RP5-1028K7.3, ECH1, KPTN, USP22, PEBP1, SMARCD2, GID8, MLF2, MPND,
ZSWIM3, UBB, PAGR1, GSS, KCTD5, PYM1, NLRX1, RPL19, DOLPP1, PIK3R2, USP5, EIF2AK1, JPT2, MRPL54, DNAL4, EFNA3, PIERCE1, NUDT16L1, EEF1G, HSD17B1P1, SMARCE1, R3HCC1, PSKH1, HNRNPL, MAPK8IP1,
FLYWCH2, MRPL49, ECHS1, YWHAE, DPCD, MRPL38, SDHAF1, TUT1, TCFL5, MRPL28, NHERF1, RBBP8NL, SRP14, NCOA5, ACADS, MB, TRAF4, ATPAF2, RAB5C, DHRS13, UBFD1, PARD6A, DIRAS1, SPATA2L, LCMT1,
FAM234A, PLEKHB1, NMRAL1, RBM15B, RBM4, RPL29, CFAP119, DDX49, BEX3, UNC119, ZNF784, THAP8, CALR, SNRNP25, PEX5, SRSF9, ZIC2, ARF5, ELMO3, SEPTIN3, ARF3, PRPF19, RMDN3, APEX1, OXLD1,
RNF113A, APMAP, SNTA1, NDUFB11, RNF208, BCAP31, PEX16, SAT2, SURF1, PEX19, POLD2, CUEDC2, BUD13, SPATA20, LSM14B, METTL26, CD276, TRAPPC6A, NT5C3B, COX6A1, PQBP1, RPL7A, SLC25A11, MRPS26, RPL27,
FRG1GP, EMC9, ARPIN-AP3S2, TRIR, DHRS4L2, RAB26, RNF34, NACA, RP11-266L9.4, GLE1, RPS2, PSMD8, FECH, CALM3, MAGEF1, CCAR2, ERGIC3, RPL23, ZNF48, TBCB, TIGD3, PTPA, COX4I1, ECI1, MPG,
MRPS34, BABAM1, RPL35, TUFM, MIF4GD, HNRNPA1P16, POLDIP3, CYSRT1, STUB1, BSG, DDX28, SNRPN, PGAP2, CD2BP2, PHF23, ZNF287, ENKD1, FITM1, ZNF319, TAB1, MAZ, DHRS4, NDUFB4, B4GAT1, PMS2,
ALDH18A1, GLYR1, GPS1, CERS1, C11orf98, RFXANK, CYB5D2, AK8, ODAD3, ELL3, CDK5R1, SNN, RPL27A, ZCCHC3, FAM50A, DPP3, BACC1, ORMDL3, GMIP, EARS2, TTLL1, FRAT2, U2AF2, HSD17B10, COPZ1,
FANCF, PIP4K2B, CSAG1, DPP7, LPCAT3, GMPR2, CRYL1, CDIP1, SEC23B, EMD, HSD11B2, DGCR6L, TBCD, SDSL, ERAL1, AIFM1, POLR2C, CDK4, GPR137, NKIRAS2, TLE6, HSD17B8, PIH1D2, ZNHIT2, NAA38,
SNAP47, LAGE3, COPRS, NCAM2, RNF40, TXN2, MAGEA6, PHYH, PAFAH1B3, HDDC3, PRKD1, C19orf73, DEAF1, FXR2, FKBP3, FBXW9, ZNF511, P3H4, RNF167, NDUFA8, RP11-320L11.2, NAT14, SRR, SIRT6, PPIB,
MID1IP1, WDR88, ZNF174, CHMP2A, CLDN7, UBXN1, FRAT1, DRG2, SERF2, DBN1, CDIPT, BORCS6, PSMD3, DYNLL2, YIF1B, TLCD1, ETV2, HOXC13, MPP2, SENP3, GARIN5A, CBX2, DVL2, PODXL2, SCAND1,
TSSK6, RPS5, LMAN2, TNFSF13, SLC39A3, PATZ1, CSAG3, UQCC6, HTR2C, KBTBD3, AC007325.4, GLYATL2, BEX2, BSCL2, COPS7A, TPI1, CTD-2561J22.2, ZNF416, JPT1, MAGEA3, SEPHS2, FKBP8, HOXC6, MEX3B, HMBS
